Gene list: Tremor hereditary essential 2
Species: Homo sapiens
Database: Enrichr library Rare Diseases AutoRIF Gene Lists
Set type: genes associated with a disease
Resource: https://amp.pharm.mssm.edu/geneshot/

Genes (29):
MBP, SUMO1, PDC, ATXN10, ATXN1, PRKN, TFR2, LRRK2, CIZ1, ATP7A, HMOX1, TOR1A, ATP7B, HFE, CNP, TBP, SNCA, ATXN3, ATXN2, HTRA2, CACNA1A, PANK2, CCS, PGC, PRRT2,
MAG, ATXN7, ATN1, PPP2R2B
